PolE4 (DNA polymerase epsilon subunit 4)
Drosophila melanogaster, TransmiR v3, ChIP-seq

Level 1: binding at a predicted promoter (1):
dme-mir-8
